Organism: Homo sapiens
Source: miEAA, NPInter precursor

microRNAs (2):
- hsa-mir-181d
- hsa-mir-181c

microRNA set: NONHSAG004518
